spermatheca
Caenorhabditis briggsae, WormBase anatomy annotations

an accordion-like tube that contains sperm and is the site of oocyte fertilization.

Identifier: WBbt:0005319
Parent terms: is a hermaphrodite-specific; part of hermaphrodite gonad

Genes expressed here (1):
- Cbr-sac-1 (Protein CBR-SAC-1): WBPaper00044831
